thermosensory behavior
Danio rerio, Gene Ontology annotations

Behavior that is dependent upon the sensation of temperature.

Identifier: GO:0040040
Synonyms: behavioral response to temperature stimulus; behavioural response to temperature stimulus; thermosensory behaviour
Parent terms: is a behavior; is a response to temperature stimulus
Aspect: biological process
Evidence codes: IMP mutant phenotype

Genes annotated directly (1):
- trpv1 (transient receptor potential cation channel, subfamily V, member 1): acts upstream of or within, IMP PMID:23516290
